Gene set: Embryonic Growth Arrest MP:0001730
Species: Mus musculus
Database: Enrichr library MGI Mammalian Phenotype Level 4 2024
Set type: genes associated with a phenotype
Resource: http://www.informatics.jax.org/

Genes (304):
Aatf, Abca1, Acaca, Actr3, Actr8, Acvr1, Acvr1b, Acvrl1, Afdn, Ago2, Aldh1a2, Alg5, Amd1, Amn, Aph1a, Aplnr, Arap3, Arid1a, Arpp19, Asb4, Ate1, Aurka, Axin2, Bcl9l, Bcs1l,
Becn1, Bmp10, Bmpr2, Borcs6, Bptf, Brpf1, Btaf1, Ccdc59, Ccna2, Cd2bp2, Cdh1, Cdh5, CDK11A, Cdx2, Cenpo, Cep120, Cep20, Chchd4, Chd7, Chd8, Clpx, Clspn, Col1a1, Cops5, Cox17,
Cpap, Crebbp, Cripto, Csk, Csnk2b, Ctcf, Ctps1, Cul1, Dcaf13, Dctn1, Ddx11, Ddx59, Dicer1, Dido1, Dlx3, Dnaaf2, Dnajb6, Dnmt1, Dolk, Ehmt2, Elof1, Elp1, Emg1, Eno1, Eomes,
Ep300, Ep400, Epb41l5, Epcam, Ercc6l, Exosc1, Ezh2, F2, Fars2, Fastkd5, Fbl, Fbxw11, Fgf4, Fgfr1, Firrm, Fktn, Flii, Flt1, Fxn, G6pdx, Gata4, Gatad2a, Gclc, Gcsh, Gins1,
Gjc1, Glrx3, Gmnn, Gnl3, Grk2, Hacd2, Hand1, Hbs1l, Hdac1, Hif1a, Hira, Hlcs, Hnf1b, Hnrnpc, Hopx, Hormad1, Hsp90b1, Htt, Hus1, Ift88, Ints1, Ipo11, Isca1, Isl1, Itgb1,
Kansl3, Kat2a, Kat7, Kdm1a, KIAA0586, Kif11, Kmt2b, Krit1, Lamtor1, Lbx1, Ldb1, Dld, Lias, Lims1, Tgs1, Macf1, Map2k5, Mapk7, Mars2, Max, Mcl1, Mcm10, Mesp1, Metap2, Mir592,
Mgat1, Mre11a, Mrpl22, Mrpl3, Mrpl44, Mrps18c, Mrps22, Mrps25, Mtor, Mycn, Myl1, Myl7, Nars2, Nasp, Nckap1, Ndufa9, Ndufs8, Nelfb, Noc3l, Nodal, Arc, Notch1, Npm1, Nrg1, Nup133,
Osr1, Otx2, Pagr1a, Paxip1, Pcyt1a, Pdcd10, Pdcd2, Pelo, Pes1, Pgap6, Pik3c3, Pik3ca, Pikfyve, Pkd1l1, Plcg1, Plk1, Plk4, Pno1, Pnpla6, Poglut1, Polr3g, Pomt1, Pomt2, Pou2f1, Ppp1r35,
Prickle1, Prmt1, Psmc3, Psmc4, Ptch1, Pten, Ptpn11, Ptprb, Qki, Rab10, Rab11a, Rac1, Rad50, Rad9a, Rad9b, Raf1, Rangap1, Rapgef2, Rasa1, Rbbp8, Rbl2, Rbm19, Rdh10, Rev3l, Rnaseh1,
Rnf111, Rnf2, Rnpc3, Rpl38, Rspo3, Sall4, Sbds, Sbno1, Sdhaf2, Sdhd, Secisbp2, Sepsecs, Ska2, Slc25a19, Slc30a1, Slc33a1, Slc34a2, Slc8a1, Smad2, Smad4, Smarca5, Smg1, Smn1, Snai1, Spint1,
Sptssa, Srrt, Ss18, Strn3, Sumo2, Suz12, T, Taf12, Taf13, Taf5, Tal1, Tasor, Tbp, Tbx20, Tbx5, Tdg, Tenm4, Thbd, Timm22, Tjp2, Tln1, Tmem41b, Tmod1, Topbp1, Tpk1,
Tpx2, Trim28, Trim71, Trpm7, Tsg101, Ttyh1, Tubg1, Txn1, Txnrd1, Ube2m, Ubr4, Ubtf, Ugdh, Uhrf1, Unc5b, Urb1, Usp7, Vcl, Vps26a, Washc4, Wls, Rad51, Xrcc3, Ylpm1, Ywhaq,
Zc3h4, Zeb2, Zic3, ZNF597
